PD229246
Homo sapiens, Probes & Drugs

Targets (4):
- ALDH1A1 (aldehyde dehydrogenase 1 family member A1): biochemical pActivity 4.45
- GAA (alpha glucosidase): biochemical pActivity 4.65
- HPGD (15-hydroxyprostaglandin dehydrogenase): biochemical pActivity 4.6
- RECQL (RecQ like helicase): biochemical pActivity 5.15
